Organism: Mus musculus
Source: miEAA, NPInter mature

microRNAs (3):
mmu-miR-1224-5p, mmu-miR-379-5p, mmu-miR-411-3p

microRNA set: NONMMUG032810
